# anterior segment dysgenesis 4

Organism: Rattus norvegicus
Source: Alliance of Genome Resources disease annotations
Evidence codes: IEA electronic annotation

An anterior segment dysgenesis that has material basis in heterozygous mutation in the PITX2 gene on chromosome 4q25.

Associated genes (1):
- Pitx2 (paired-like homeodomain 2): implicated via orthology, IEA based on PITX2 (Hsa)

Identifier: DOID:0080609
Synonyms: ASGD4; IHGA; IRID 2; IRID2; iridogoniodysgenesis type 2; iris hypoplasia with early onset glaucoma, autosomal dominant
Parent terms: is a autosomal dominant disease; is a anterior segment dysgenesis; is a glaucoma; is a Tooth Abnormalities
